Organism: Homo sapiens
Source: DSigDB
Evidence: ChEMBL activity

Targets (3):
- TOP1 (DNA topoisomerase I)
- CYP3A4 (cytochrome P450 family 3 subfamily A member 4): Potency 12589.3 nM
- HBB (hemoglobin subunit beta): Potency 12589.3 nM

Compound: 10-Hydroxycamptothecin
